# choroid plexus carcinoma

Organism: Rattus norvegicus
Source: Rat Genome Database disease ontology annotations
Evidence codes: ISO sequence orthology

A choroid plexus cancer that has material basis in epithelial cells of the choroid plexus.

Genes annotated directly (5):
- Foxo3 (forkhead box O3): ISO from ClinVar
- Nf2 (NF2, moesin-ezrin-radixin like (MERLIN) tumor suppressor): ISO from ClinVar
- Nsd1 (nuclear receptor binding SET domain protein 1): ISO from ClinVar
- Rb1 (RB transcriptional corepressor 1): ISO from ClinVar PMID:27993330
- Tp53 (tumor protein p53): ISO from ClinVar PMID:12826609

Identifier: DOID:5648
Synonyms: cancer of choroid plexus; malignant neoplasm of choroid plexus; malignant neoplasm of the choroid plexus
Parent terms: is a carcinoma; is a choroid plexus cancer; is a Choroid Plexus Neoplasms
